Organism: Homo sapiens
Source: DisGeNET, curated associations
Class: Disease or Syndrome

Associated genes (10):
- KLHL3 (kelch like family member 3): score 0.61; CTD; 1 papers
- NR3C2 (nuclear receptor subfamily 3 group C member 2): score 0.50; CTD; 0 papers
- SCNN1A (sodium channel epithelial 1 subunit alpha): score 0.44; CTD; 1 papers
- SCNN1B (sodium channel epithelial 1 subunit beta): score 0.44; CTD; 0 papers
- SCNN1G (sodium channel epithelial 1 subunit gamma): score 0.43; CTD; 1 papers
- WNK1 (WNK lysine deficient protein kinase 1): score 0.41; CTD; 1 papers
- WNK4 (WNK lysine deficient protein kinase 4): score 0.41; CTD; 1 papers
- GNAS (GNAS complex locus): score 0.30; CTD; 0 papers
- STX16 (syntaxin 16): score 0.30; CTD; 0 papers
- GNAS-AS1 (GNAS antisense RNA 1): score 0.30; CTD; 0 papers

Disease: Pseudohypoaldosteronism
UMLS: C0033805
